# ZFP28 (ZFP28 zinc finger protein)

Organism: Homo sapiens
Source: GTRD 20.06
Method: at least one ChIP-seq meta-cluster of the factor in the promoter, -1000 to +100 bp from the transcription start site

Bound genes (152):
AC003070.1, AC025162.2, AC108676.1, ADAT1, AGK, AL158211.2, AL163953.1, AL513314.1, AL662884.1, ANKMY2, ANKS1B, ARHGAP27, ARPP21, ATXN2, B3GNTL1P2, BANP, BLM, BTK, BZW2, C12orf75, CDC50B, CELF2, CHN1, CTBP2, DCLRE1C,
DDX39A, DGKA, DISC1, ENC1, ENSG00000168746, ENSG00000188280, ENSG00000203363, ENSG00000213877, ENSG00000215900, ENSG00000228530, ENSG00000228791, ENSG00000230021, ENSG00000231208, ENSG00000232727, ENSG00000234645, ENSG00000234881, ENSG00000235888, ENSG00000237298, ENSG00000246627, ENSG00000254621, ENSG00000258577, ENSG00000260005, ENSG00000263963, ENSG00000264148, ENSG00000266865,
ENSG00000267653, ENSG00000270688, ENSG00000272894, ENSG00000274775, ENSG00000280083, ENSG00000280232, ENSG00000280379, ENTPD5, FBXO38, FNBP1L, GAPDHP55, GPR85, H2BC9, H3C7, H3P3, HYDIN, IFNGR1, IL17RD, IL6ST, KRABD5, LINC00339, LINC00343, LINC01585, LINC02013, LOC100421087,
LOC124900212, LOC124900517, LOC124902629, LYRM4, MAP2K6, MARCHF6, MARK4, MGP, MIR204, MIR2113HG, MIR3910-1, MIR3910-2, MIR4422HG, MIR4711, MIR548E, MITF, MMP24OS, MMS22L, MTCO3P12, MTIF2, MTND5P11, NDEL1, NDUFS2, NEMF, NFKB2,
P4HA2, PCM1, PDCL3P6, PDZRN3, PHLPP1, PKIB, PLAUR, PRKCH, PYM1, RAB3IP, RAB3IP-DT, RAPGEF2, RASA2, RDH12, RFX2, RIMBP2, RMP24P1, RN7SKP153, RN7SL404P, RNU4-71P, RNU6-1078P, RNU6-1128P, RNU6-226P, RNU6-409P, RNY3P4,
RPL34P11, RPL5, RPS13P3, RPS15AP16, RPS23P9, SAMD14, SETP11, SLC1A4, SLC25A21-AS1, SLC26A10P, SLC35A5, SLC6A15, SPANXB1, SPTBN2, THAP12P5, TK2, TMEM116, UBE2Q2, USP6NL, VPS51, YWHAE, Y_RNA, ZFPM2, ZMYM4, ZNF345,
ZNF624, ZNF790
